CENP-A recruiting complex
Macaca mulatta, Gene Ontology annotations

A protein complex that includes Mis16(Yippee family) and/or Mis18 (WD repeat) subunits that is involved in the deposition of centromere specific (CENP-A containing) nucleosomes at the centromere.

Identifier: GO:0098654
Parent terms: is a nuclear protein-containing complex
Aspect: cellular component
Evidence codes: IEA electronic annotation

Genes annotated directly (3):
- MIS18A (MIS18 kinetochore protein A): part of, IEA
- MIS18BP1 (MIS18 binding protein 1): part of, IEA
- OIP5 (Opa interacting protein 5): part of, IEA
